GO term: 1-phosphatidylinositol 4-kinase activity
Species: Sus scrofa
Database: Gene Ontology annotations
Description: Catalysis of the reaction: a 1-phosphatidyl-1D-myo-inositol + ATP = a 1-phosphatidyl-1D-myo-inositol 4-phosphate + ADP + H+.
Identifier: GO:0004430
Synonyms: phosphatidylinositol 4-kinase activity; PI 4-kinase activity; PI4-kinase activity; PI4K; PI4K-alpha activity; PtdIns-4-kinase activity
Parent terms: is a phosphatidylinositol kinase activity
Aspect: molecular function
Evidence codes: IBA biological aspect of ancestor; IEA electronic annotation

Genes annotated directly: enables, IEA; IBA (4):
PI4KA PI4K2B PI4K2A PI4KB
